# Id3 (inhibitor of DNA binding 3)

Organism: Mus musculus
Source: TFLink, small- and large-scale evidence

Targets (8):
- Adipoq (adiponectin, C1Q and collagen domain containing)
- Alpl (alkaline phosphatase, liver/bone/kidney)
- Bglap2 (bone gamma-carboxyglutamate protein 2)
- Col1a2 (collagen, type I, alpha 2)
- Notch1 (notch 1)
- Runx2 (runt related transcription factor 2)
- Smarcc1 (SWI/SNF related BAF chromatin remodeling complex subunit C1)
- Vcam1 (vascular cell adhesion molecule 1)
